# negative regulation of receptor-mediated endocytosis involved in cholesterol transport

Organism: Gallus gallus
Source: Gene Ontology annotations
Aspect: biological process
Evidence codes: IEA electronic annotation

Any process that stops, prevents or reduces the frequency, rate or extent of receptor-mediated endocytosis involved in cholesterol transport.

Genes annotated directly (1):
- PCSK9 (proprotein convertase subtilisin/kexin type 9): involved in, IEA

Identifier: GO:1905601
Synonyms: down regulation of receptor-mediated endocytosis involved in cholesterol transport; down-regulation of receptor-mediated endocytosis involved in cholesterol transport; downregulation of receptor-mediated endocytosis involved in cholesterol transport
Parent terms: is a negative regulation of intracellular cholesterol transport; is a negative regulation of receptor-mediated endocytosis
Regulates: negatively regulates receptor-mediated endocytosis involved in cholesterol transport
